Organism: Homo sapiens
Source: Enrichr library GO Biological Process 2026
Set type: genes annotated to a Gene Ontology biological process
Resource: http://www.geneontology.org/

Genes (31):
PDGFRA, GP5, PDGFB, THBD, LYN, TLR4, SYK, PLA2G4A, F2, GNAQ, HRG, CELA2A, SVEP1, C1QTNF1, GP1BA, GP9, JAK2, ADGRG1, CELA2B, GP1BB, PDGFA, APOE, TEC, PRKCA, FLNA,
PLEK, PRKCQ, SELP, PEAR1, FUNDC2, NOS3

Set: Regulation of Platelet Activation (GO:0010543)
